Organism: Homo sapiens
Source: Harmonizome dataset WikiPathways Pathways 2024
Set type: pathway
Association: protein-pathway associations from curated pathways
Measurement: association by literature curation

Genes (66):
- JUN (Jun proto-oncogene, AP-1 transcription factor subunit)
- TIRAP (TIR domain containing adaptor protein)
- CASP3 (caspase 3)
- ROCK1 (Rho associated coiled-coil containing protein kinase 1)
- STAT3 (signal transducer and activator of transcription 3)
- MMP2 (matrix metallopeptidase 2)
- STAT1 (signal transducer and activator of transcription 1)
- IRS1 (insulin receptor substrate 1)
- RELA (RELA proto-oncogene, NF-kB subunit)
- CHUK (component of inhibitor of nuclear factor kappa B kinase complex)
- MMP7 (matrix metallopeptidase 7)
- SOD1 (superoxide dismutase 1)
- SHC1 (SHC adaptor protein 1)
- HIF1A (hypoxia inducible factor 1 subunit alpha)
- IKBKB (inhibitor of nuclear factor kappa B kinase subunit beta)
- MSR1 (macrophage scavenger receptor 1)
- PRKCA (protein kinase C alpha)
- FOXO1 (forkhead box O1)
- MAPK8 (mitogen-activated protein kinase 8)
- JAK2 (Janus kinase 2)
- MYD88 (MYD88 innate immune signal transduction adaptor)
- SRC (SRC proto-oncogene, non-receptor tyrosine kinase)
- NOS2 (nitric oxide synthase 2)
- INHBB (inhibin subunit beta B)
- SP1 (Sp1 transcription factor)
- STAT5A (signal transducer and activator of transcription 5A)
- MAPK9 (mitogen-activated protein kinase 9)
- SMAD3 (SMAD family member 3)
- EZR (ezrin)
- MMP14 (matrix metallopeptidase 14)
- RAC1 (Rac family small GTPase 1)
- CASP9 (caspase 9)
- RAF1 (Raf-1 proto-oncogene, serine/threonine kinase)
- IRAK4 (interleukin 1 receptor associated kinase 4)
- PRKCZ (protein kinase C zeta)
- AGER (advanced glycosylation end-product specific receptor)
- PLA2G4A (phospholipase A2 group IVA)
- MAPK3 (mitogen-activated protein kinase 3)
- INS (insulin)
- LGALS3 (galectin 3)
- MMP13 (matrix metallopeptidase 13)
- EGFR (epidermal growth factor receptor)
- INSR (insulin receptor)
- CDC42 (cell division cycle 42)
- NFKB1 (nuclear factor kappa B subunit 1)
- PRKCD (protein kinase C delta)
- MMP9 (matrix metallopeptidase 9)
- PRKCB (protein kinase C beta)
- DDOST (dolichyl-diphosphooligosaccharide--protein glycosyltransferase non-catalytic subunit)
- CYCS (cytochrome c, somatic)
- NOS3 (nitric oxide synthase 3)
- FOXO4 (forkhead box O4)
- CASP8 (caspase 8)
- NCF1 (neutrophil cytosolic factor 1)
- ATF2 (activating transcription factor 2)
- MSN (moesin)
- NFKBIA (NFKB inhibitor alpha)
- MAPK14 (mitogen-activated protein kinase 14)
- ALPL (alkaline phosphatase, biomineralization associated)
- SMAD2 (SMAD family member 2)
- RHOA (ras homolog family member A)
- MAPK1 (mitogen-activated protein kinase 1)
- AKT1 (AKT serine/threonine kinase 1)
- MAP2K1 (mitogen-activated protein kinase kinase 1)
- DIAPH1 (diaphanous related formin 1)
- STAT5B (signal transducer and activator of transcription 5B)

Gene set: AGE RAGE pathway
Link: https://www.wikipathways.org/pathways/WP2324.html
